Transcription factor: NFIC (nuclear factor I C)
Species: Homo sapiens
Database: ChEA3 tissue library, brain
Content: genes co-expressed with the factor in samples of this tissue

Co-expressed genes (300):
CPLX1, CEND1, MGLL, WBP2, NFIX, SCN1B, CAMTA2, FAIM2, CLIP3, SYN1, MAPRE3, GNAO1, PIP5K1C, NR1D1, TOM1L2, CAMK2B, PRRT1, ASPNAT, MT-ND3, MT-ND4L, ZFYVE28, ZBTB4, KNDC1, GALNT9, TMEM59L,
LGI3, RPH3A, GAS2L1, HCN2, TLE5, YPEL3, KLC2, TUBA4A, NHERF2, TUBB4A, THY1, STX1B, HAPLN4, SNPH, CDH22, IQSEC3, SCN4B, STAC2, KCNAB2, DMTN, PHYHIP, NAPA, MT-ND2, GOLGA7B, ITPK1,
SIRPA, VWA5B2, KCNC3, PRKAR1B, MAP1LC3A, LYNX1, SPOCK2, GRINA, CTSD, CAMK2G, RAB11FIP5, IQSEC2, HR, PRNP, AJM1, SPOCK1, SNCB, RBFOX3, ALDOC, ASPHD1, DNAJB2, ATP1A1, JADE2, MAPK8IP2, CBX7,
ABTB1, RAB3A, SEMA7A, VAMP1, ARHGAP23, SHISA4, MINK1, SLC22A17, FKBP8, FBXO44, BEGAIN, PRKACA, ABHD8, RP5-1187M17.10, CKMT1B, EPB41L1, SLC25A23, VAMP2, SLC17A7, PANX2, NCDN, GRK2, ADORA1, FBXO2, MAPK8IP1,
UNC5A, MAPK8IP3, CARMIL2, SLC8A2, MEF2D, PACSIN1, TMEM151A, ATP1B2, CNTNAP1, RUNDC3A, FBXL16, OGDHL, CLEC2L, SPRYD3, DNM1, TOLLIP, ZBTB7A, TNS1, EEF1A2, SEZ6L2, TNFSF12, CLSTN1, SLC12A5, SULT4A1, ATP6V0E2,
NDRG1, NDRG2, CAMK2N2, EPDR1, PNPLA6, DPP7, PLEKHM2, DGKZ, STXBP1, RGS11, ENO2, SYNGR1, TNK2, SCAMP5, CPNE6, GABRD, CBX6, TPCN1, JPH3, PFKP, IGSF8, AGAP3, NRXN2, NRGN, NDRG4,
TPPP, EHD3, KCNJ9, HPCAL1, PRRT2, MT-ND1, MAPK3, CEP170B, MTSS2, CPLX2, TMCC2, JPH4, TMEM130, PTGDS, RHBDL1, PPP2R5B, RNF208, SH3GLB2, CABP1, NBL1, PDE4A, GIT1, ADAM11, ATP6V1G2, LMTK1,
SYNPO, ATP13A2, GRIN2C, PRKCG, PTK2B, FAM107A, MAP3K10, SRCIN1, RNF112, GRAMD1B, CAMK1D, SLC6A17, ZER1, HSPB8, AIFM3, NEURL1, CTSF, GPR162, PNMA8B, MT-ATP6, FXYD7, ABCA2, CA11, CALY, NPTX1,
CAMKK1, SUN2, FXYD1, TNS2, ADGRL1, KIAA0513, CAMKK2, ARHGDIG, NIPAL3, KIFC2, GDI1, FBXO41, BRSK1, RASD1, MYH14, THRA, ANKH, PITPNM2, MAP4, BCL6, MICAL2, SEPTIN5, RBFOX1, PPP1R9B, ITPKB,
IQSEC1, SLC6A7, ST6GALNAC6, SCAF1, GNG7, TMEM179, ATP2B3, PPP1R12C, ADAP1, DIRAS1, CDK5R2, ATP6V0A1, HSPB6, ATN1, ARHGEF4, AGAP2, ATP1A3, PIANP, RASD2, NCS1, DLG4, RHOB, BHLHE41, APBB1, MT-ND4,
INF2, ABLIM3, CDK18, TP53INP2, PLEKHB1, CNNM1, CLIP2, LMAN1L, HID1, B4GALNT1, RASGRF1, GRIN1, LMTK3, SCN2B, CAPNS1, PPP2R2C, HRH3, PYGB, APLP1, TEF, KLF9, SLC6A1, PSD, ZBTB47, ARF3,
CRYAB, MCF2L, AC255361.1, NRSN2, PRSS3, CRTC1, GSK3A, KCNA1, ARHGEF25, GABBR1, KIF5A, PDIA2, ANKRD34A, BHLHE40, CACNB1, EPHB6, NACC2, KIF1A, PPFIA4, PCSK1N, BIN1, SYT7, PITPNM3, GAS7, BTBD2
